Relations of Homo sapiens TMEM94 in MSigDB transcription factor motif sets, through Pathway Commons

TMEM94 has its expression controlled by ATP12A; FOXC1; FOXF2; MAZ; PRRX2; VSX1.